Gene set: RNA Polymerase II Transcription
Species: Homo sapiens
Database: Harmonizome dataset Reactome Pathways 2024
Link: https://reactome.org/PathwayBrowser/#/R-HSA-73857
Set type: pathway
Association: protein-pathway associations from curated pathways
Measurement: association by literature curation

Genes (1324):
ABCA6, ABL1, ACTL6A, ACTL6B, ADRM1, AFF4, AGO1, AGO2, AGO3, AGO4, AGRP, AIFM2, AKT1, AKT2, AKT3, ALYREF, ANAPC1, ANAPC10, ANAPC11, ANAPC15, ANAPC16, ANAPC2, ANAPC4, ANAPC5, ANAPC7,
APAF1, APOE, AR, ARID1A, ARID1B, ARID2, ARID3A, ARNT, ARNT2, ASH2L, ATAD2, ATF2, ATM, ATP1B4, ATR, ATRIP, ATXN3, AURKA, AURKB, AUTS2, AXIN1, BANP, BARD1, BAX, BBC3,
BCL2L11, BCL2L14, BCL6, BDNF, BGLAP, BID, BIRC5, BLK, BLM, BMAL1, BMI1, BMP2, BNIP3L, BRCA1, BRD1, BRD2, BRD7, BRIP1, BRPF1, BRPF3, BTG1, BTG2, CALM1, CAMK2A, CAMK2B,
CAMK2D, CAMK2G, CAMK4, CARM1, CASC3, CASP1, CASP10, CASP2, CASP6, CAT, CAV1, CBFB, CBX2, CBX3, CBX4, CBX5, CBX6, CBX8, CCN2, CCNA1, CCNA2, CCNB1, CCNC, CCND1, CCND2,
CCND3, CCNE1, CCNE2, CCNG1, CCNG2, CCNH, CCNK, CCNT1, CCNT2, CDC16, CDC23, CDC25C, CDC26, CDC27, CDC40, CDC7, CDC73, CDK1, CDK12, CDK13, CDK2, CDK4, CDK5, CDK5R1, CDK6,
CDK7, CDK8, CDK9, CDKN1A, CDKN1B, CDKN2A, CDKN2B, CEBPB, CGA, CGB3, CHD3, CHD4, CHEK1, CHEK2, CHM, CHTOP, CITED1, CITED2, CITED4, CLDN5, CLP1, CNOT1, CNOT10, CNOT11, CNOT12,
CNOT2, CNOT3, CNOT4, CNOT6, CNOT6L, CNOT7, CNOT8, CNOT9, COL1A1, COL1A2, COX4I1, COX4I2, COX5A, COX5B, COX6A1, COX6A2, COX6B1, COX6B2, COX6C, COX7A1, COX7A2, COX7A2L, COX7B, COX7C, COX8A,
COX8C, COXFA4, CPAP, CPSF1, CPSF2, CPSF3, CPSF4, CPSF6, CPSF7, CR1, CRADD, CREB1, CREBBP, CRH, CSF1R, CSNK2A1, CSNK2A2, CSNK2B, CSTF1, CSTF2, CSTF2T, CSTF3, CTDP1, CTLA4, CTNNB1,
CTR9, CTSK, CTSL, CTSV, CUL1, CYCS, DAXX, DDB2, DDIT3, DDIT4, DDX39A, DDX39B, DEK, DGCR8, DHX38, DLL1, DLX5, DLX6, DNA2, DPY30, DYRK2, E2F1, E2F4, E2F5, E2F6,
E2F7, E2F8, EAF1, EAF2, EED, EGFR, EHMT1, EHMT2, EIF4A3, ELF1, ELF2, ELL, ELL2, ELL3, ELOA, ELOA2, ELOB, ELOC, EP300, EPC1, ERBB2, ERCC2, ERCC3, ESR1, ESR2,
ESRRA, ESRRB, ESRRG, EXO1, EZH2, FANCC, FANCD2, FANCI, FAS, FASLG, FBXO32, FIP1L1, FKBP5, FOS, FOXG1, FOXO1, FOXO3, FOXO4, FOXO6, FOXP3, FURIN, FYTTD1, FZR1, G6PC1, G6PD,
GAD1, GAD2, GADD45A, GAMT, GATA1, GATA2, GATA3, GATA4, GATAD2A, GATAD2B, GCK, GEM, GLI2, GLI3, GLS, GLS2, GP1BA, GPAM, GPI, GPRIN1, GPS2, GPX2, GRIA2, GRIN2A, GRIN2B,
GSK3B, GSR, GTF2A1, GTF2A2, GTF2B, GTF2E1, GTF2E2, GTF2F1, GTF2F2, GTF2H1, GTF2H2, GTF2H3, GTF2H4, GTF2H5, H2AB1, H2AC14, H2AC18, H2AC20, H2AC4, H2AC6, H2AC7, H2AJ, H2AX, H2AZ2, H2BC1,
H2BC11, H2BC12, H2BC12L, H2BC13, H2BC14, H2BC15, H2BC17, H2BC21, H2BC26, H2BC3, H2BC4, H2BC5, H2BC9, H3-3A, H3C15, H3C8, H4C1, HAND2, HDAC1, HDAC10, HDAC11, HDAC2, HDAC3, HDAC4, HDAC5,
HDAC6, HDAC7, HDAC8, HDAC9, HES1, HEY1, HEY2, HIGD1C, HIPK1, HIPK2, HIVEP3, HNF4A, HNF4G, HSPD1, HTT, HUS1, ICE1, ICE2, IFNG, IGFBP1, IGFBP3, IHH, IL2, IL2RA, IL3,
IL6, ING2, ING5, INS, INTS1, INTS10, INTS11, INTS12, INTS13, INTS14, INTS2, INTS3, INTS4, INTS5, INTS6, INTS7, INTS8, INTS9, IQSEC3, IRAK1, ITCH, ITGA2B, ITGA4, ITGA5, ITGAL,
ITGBL1, IWS1, JAG1, JMY, JUN, JUNB, KAT2A, KAT2B, KAT5, KAT6A, KCNIP3, KCTD1, KCTD15, KCTD6, KDM5B, KIT, KLF4, KMT2A, KMT2B, KMT2C, KMT2D, KMT5A, KRABD3, KRABD4, KRABD5,
KRAS, L3MBTL1, L3MBTL2, LAMTOR1, LAMTOR2, LAMTOR3, LAMTOR4, LAMTOR5, LBR, LDB1, LEF1, LEO1, LGALS3, LIFR, LMO1, LMO2, LSM10, LSM11, LUZP4, MAF, MAGED1, MAGOH, MAGOHB, MAML1, MAML2,
MAML3, MAMLD1, MAP2K6, MAPK1, MAPK11, MAPK14, MAPK3, MAPKAP1, MAPKAPK5, MAX, MBD3, MDC1, MDM2, MDM4, MEAF6, MECP2, MED1, MED10, MED12, MED13, MED14, MED15, MED16, MED17, MED20,
MED23, MED24, MED25, MED26, MED27, MED30, MED31, MED4, MED6, MED7, MED8, MEF2C, MEN1, MET, MGA, MLH1, MLLT1, MLLT3, MLST8, MMP13, MNAT1, MOBP, MOV10, MRE11, MSH2,
MSTN, MSX2, MTA2, MTOR, MYB, MYBL2, MYC, MYL9, NABP1, NABP2, NAMPT, NBN, NCBP1, NCBP2, NCOR1, NCOR2, NDRG1, NEDD4L, NELFA, NELFB, NELFCD, NELFE, NFATC2, NFE2, NFKB1,
NFYA, NFYB, NFYC, NKX2-5, NKX3-2, NLRC4, NOC2L, NOP2, NOTCH1, NOTCH2, NOTCH3, NOTCH4, NPAS4, NPM1, NPPA, NPY, NR0B1, NR0B2, NR1D1, NR1D2, NR1H2, NR1H3, NR1H4, NR1I2, NR1I3,
NR2C1, NR2C2, NR2C2AP, NR2E1, NR2E3, NR2F1, NR2F6, NR3C1, NR3C2, NR4A1, NR4A2, NR4A3, NR5A1, NR5A2, NR6A1, NRBF2, NRBP1, NUAK1, NUDT21, OCLN, OPRK1, OPRM1, PABPN1, PAF1, PAPOLA,
PARP1, PAX5, PBRM1, PCBP4, PCF11, PCGF2, PCGF5, PCGF6, PCK1, PCNA, PDPK1, PERP, PF4, PGR, PHAX, PHC1, PHC2, PHC3, PHF20, PIDD1, PIN1, PINK1, PIP4K2A, PIP4K2B, PIP4K2C,
PIP4P1, PITX2, PLAGL1, PLK2, PLK3, PLXNA4, PMAIP1, PML, PMS2, POLDIP3, POLR2A, POLR2B, POLR2C, POLR2D, POLR2E, POLR2F, POLR2G, POLR2H, POLR2I, POLR2J, POLR2K, POLR2L, POMC, POU2F1, POU2F2,
POU4F1, POU4F2, PPARA, PPARD, PPARG, PPARGC1A, PPARGC1B, PPM1A, PPM1D, PPP1R13B, PPP1R13L, PPP2CA, PPP2CB, PPP2R1A, PPP2R1B, PPP2R5C, PRDM1, PRDM7, PRDX1, PRDX2, PRDX6, PRELID1, PRELID3A, PRKAA1, PRKAA2,
PRKAB1, PRKAB2, PRKACA, PRKAG1, PRKAG2, PRKAG3, PRKCB, PRKCQ, PRMT1, PRMT5, PRMT6, PRR5, PSMA1, PSMA2, PSMA3, PSMA4, PSMA5, PSMA6, PSMA7, PSMB1, PSMB2, PSMB3, PSMB4, PSMB5, PSMB6,
PSMB7, PSMC1, PSMC2, PSMC3, PSMC4, PSMC5, PSMC6, PSMD1, PSMD11, PSMD12, PSMD13, PSMD14, PSMD2, PSMD3, PSMD6, PSMD7, PSMD8, PTEN, PTPN1, PTPN11, PTPN4, PVALB, RABGGTA, RABGGTB, RAD1,
RAD17, RAD50, RAD51, RAD51D, RAD9A, RAD9B, RARA, RARB, RARG, RB1, RBBP4, RBBP5, RBBP7, RBBP8, RBFOX1, RBFOX3, RBL1, RBL2, RBM14, RBM8A, RBPJ, RBX1, RELA, REST, RET,
RETN, RFC2, RFC3, RFC4, RFC5, RFFL, RGCC, RHEB, RHNO1, RICTOR, RING1, RMI1, RMI2, RNF111, RNF2, RNF34, RNGTT, RNMT, RNPS1, RORA, RORB, RORC, RPA1, RPA2, RPA3,
RPAP2, RPRD1A, RPRD1B, RPRD2, RPS27A, RPTOR, RRAGA, RRAGB, RRAGC, RRAGD, RRM2, RRM2B, RSPO3, RTF1, RUNX1, RUNX2, RUNX3, RXRA, RXRB, RXRG, RYBP, SARNP, SATB2, SCMH1, SCO2,
SEM1, SERPINB13, SERPINE1, SESN1, SESN2, SESN3, SETD1A, SETD1B, SETD9, SFN, SGK1, SIN3A, SIN3B, SIRT1, SIRT3, SKI, SKIC8, SKIL, SKP1, SKP2, SLBP, SLC2A3, SLC38A9, SLU7, SMAD1,
SMAD2, SMAD3, SMAD4, SMAD6, SMAD7, SMARCA2, SMARCA4, SMARCB1, SMARCC1, SMARCC2, SMARCD1, SMARCD2, SMARCD3, SMARCE1, SMURF1, SMURF2, SMYD2, SNAPC1, SNAPC2, SNAPC3, SNAPC4, SNAPC5, SNRPB, SNRPD3, SNRPE,
SNRPF, SNRPG, SNW1, SOCS3, SOCS4, SOD2, SOX2, SOX9, SP1, SP7, SPI1, SPP1, SRC, SREBF1, SRF, SRRM1, SRRT, SRSF1, SRSF11, SRSF2, SRSF3, SRSF4, SRSF5, SRSF6, SRSF7,
SRSF9, SSRP1, SST, SSU72, STAT1, STEAP3, STK11, STUB1, SUMO1, SUPT16H, SUPT4H1, SUPT5H, SUPT6H, SUZ12, SYMPK, SYT10, TAF1, TAF10, TAF11, TAF12, TAF13, TAF15, TAF1L, TAF2, TAF3,
TAF4, TAF4B, TAF5, TAF6, TAF7, TAF7L, TAF8, TAF9, TAF9B, TAL1, TBL1X, TBL1XR1, TBP, TBX5, TCEA1, TCF12, TCF3, TCF7, TCF7L1, TCF7L2, TEAD1, TEAD2, TEAD3, TEAD4, TFAP2A,
TFAP2B, TFAP2C, TFAP2D, TFAP2E, TFDP1, TFDP2, TGFA, TGFB1, TGIF1, TGIF2, THBS1, THOC1, THOC2, THOC3, THOC5, THOC6, THOC7, THRA, THRB, TIGAR, TJP1, TMEM219, TNFRSF10A, TNFRSF10B, TNFRSF10C,
TNFRSF10D, TNFRSF18, TNRC6A, TNRC6B, TNRC6C, TOP3A, TOPBP1, TP53, TP53AIP1, TP53BP2, TP53I3, TP53INP1, TP53RK, TP63, TP73, TPX2, TRIAP1, TRIM28, TRIM33, TRIM63, TRPC3, TSC1, TSC2, TTC5, TWIST1,
TWIST2, TXN, TXNIP, TXNRD1, U2AF1, U2AF1L4, U2AF2, UBA52, UBB, UBC, UBE2C, UBE2D1, UBE2D3, UBE2E1, UBE2I, UBE2S, UCMA, UPF3B, USP2, USP7, USP9X, UXT, VDR, VEGFA, VENTX,
WDR33, WDR5, WRN, WWOX, WWP1, WWTR1, XPO1, YAF2, YAP1, YBX1, YEATS4, YES1, YWHAB, YWHAE, YWHAG, YWHAH, YWHAQ, YWHAZ, YY1, ZC3H11A, ZC3H8, ZFHX3, ZFP1, ZFP14, ZFP2,
ZFP28, ZFP30, ZFP37, ZFP69, ZFP69B, ZFP90, ZFPM1, ZIK1, ZIM2, ZIM3, ZKSCAN1, ZKSCAN3, ZKSCAN4, ZKSCAN5, ZKSCAN7, ZKSCAN8, ZNF10, ZNF100, ZNF101, ZNF112, ZNF114, ZNF12, ZNF124, ZNF133, ZNF135,
ZNF136, ZNF138, ZNF14, ZNF140, ZNF141, ZNF143, ZNF154, ZNF155, ZNF157, ZNF160, ZNF169, ZNF17, ZNF175, ZNF18, ZNF180, ZNF184, ZNF189, ZNF19, ZNF195, ZNF197, ZNF2, ZNF20, ZNF200, ZNF202, ZNF205,
ZNF208, ZNF211, ZNF212, ZNF213, ZNF214, ZNF215, ZNF221, ZNF222, ZNF223, ZNF224, ZNF225, ZNF226, ZNF227, ZNF23, ZNF230, ZNF233, ZNF234, ZNF235, ZNF248, ZNF25, ZNF250, ZNF253, ZNF254, ZNF256, ZNF257,
ZNF26, ZNF263, ZNF264, ZNF266, ZNF267, ZNF268, ZNF273, ZNF274, ZNF28, ZNF282, ZNF285, ZNF286A, ZNF287, ZNF3, ZNF30, ZNF300, ZNF302, ZNF304, ZNF311, ZNF317, ZNF320, ZNF324, ZNF324B, ZNF331, ZNF333,
ZNF334, ZNF337, ZNF33A, ZNF33B, ZNF34, ZNF343, ZNF347, ZNF350, ZNF354A, ZNF354B, ZNF354C, ZNF37A, ZNF382, ZNF383, ZNF385A, ZNF394, ZNF398, ZNF41, ZNF415, ZNF416, ZNF417, ZNF418, ZNF419, ZNF420, ZNF425,
ZNF426, ZNF429, ZNF43, ZNF430, ZNF431, ZNF432, ZNF433, ZNF436, ZNF439, ZNF440, ZNF441, ZNF442, ZNF443, ZNF445, ZNF446, ZNF45, ZNF454, ZNF460, ZNF461, ZNF468, ZNF470, ZNF471, ZNF473, ZNF479, ZNF480,
ZNF483, ZNF484, ZNF485, ZNF486, ZNF490, ZNF492, ZNF493, ZNF496, ZNF500, ZNF506, ZNF510, ZNF514, ZNF517, ZNF519, ZNF521, ZNF528, ZNF529, ZNF530, ZNF540, ZNF543, ZNF544, ZNF546, ZNF547, ZNF548, ZNF549,
ZNF550, ZNF551, ZNF552, ZNF554, ZNF555, ZNF556, ZNF557, ZNF558, ZNF559, ZNF560, ZNF561, ZNF562, ZNF563, ZNF564, ZNF565, ZNF566, ZNF567, ZNF568, ZNF569, ZNF570, ZNF571, ZNF573, ZNF577, ZNF582, ZNF583,
ZNF584, ZNF585A, ZNF585B, ZNF586, ZNF587, ZNF589, ZNF595, ZNF596, ZNF597, ZNF599, ZNF600, ZNF605, ZNF606, ZNF607, ZNF610, ZNF611, ZNF613, ZNF614, ZNF615, ZNF616, ZNF619, ZNF620, ZNF621, ZNF624, ZNF625,
ZNF626, ZNF627, ZNF641, ZNF649, ZNF655, ZNF658, ZNF660, ZNF662, ZNF664, ZNF665, ZNF667, ZNF668, ZNF669, ZNF670, ZNF671, ZNF675, ZNF676, ZNF677, ZNF678, ZNF679, ZNF680, ZNF681, ZNF682, ZNF684, ZNF688,
ZNF689, ZNF691, ZNF692, ZNF696, ZNF697, ZNF699, ZNF70, ZNF700, ZNF701, ZNF703, ZNF704, ZNF705A, ZNF705D, ZNF705G, ZNF706, ZNF707, ZNF708, ZNF709, ZNF71, ZNF710, ZNF711, ZNF713, ZNF714, ZNF716, ZNF717,
ZNF718, ZNF721, ZNF724, ZNF726, ZNF727, ZNF729, ZNF730, ZNF732, ZNF735, ZNF736, ZNF737, ZNF738, ZNF74, ZNF740, ZNF746, ZNF747, ZNF749, ZNF750, ZNF75A, ZNF75D, ZNF761, ZNF764, ZNF77, ZNF770, ZNF771,
ZNF772, ZNF773, ZNF774, ZNF775, ZNF776, ZNF777, ZNF778, ZNF782, ZNF785, ZNF786, ZNF79, ZNF790, ZNF791, ZNF792, ZNF793, ZNF799, ZNF804B, ZNF839, ZNF860, ZNF875, ZNF92, ZNF99, ZSCAN25, ZSCAN32
